Set: EPHB forward signaling
Species: Homo sapiens
Database: Harmonizome dataset PID Pathways
Link: http://public.ndexbio.org/#/network/01c81f4a-6192-11e5-8ac5-06603eb7f303
Set type: pathway
Association: protein-pathway associations from curated pathways
Measurement: association by literature curation

Genes (36):
CDC42, DNM1, EFNA5, EFNB1, EFNB2, EFNB3, EPHB1, EPHB2, EPHB3, EPHB4, GRB2, GRB7, GRIA1, HRAS, ITSN1, KALRN, MAP2K1, MAP4K4, MAPK1, MAPK3, NCK1, NRAS, PAK1, PIK3CA, PIK3R1,
PXN, RAC1, RAP1A, RAP1B, RASA1, ROCK1, RRAS, SRC, SYNJ1, TF, WASL
